Organism: Homo sapiens
Source: Harmonizome dataset TargetScan Predicted Nonconserved microRNA Targets
Set type: microRNA
Association: target gene-microRNA associations predicted using nonconserved miRNA seed sequences
Measurement: association by computational motif search

Genes (341):
AIG1 RPS29 HOMER1 HERC4 MUC13 GAN COL5A2 ZFAND2A SLC30A5 MED11 ZCCHC13 ITGB3BP ELK4 SMR3B STON1-GTF2A1L DECR2 CRACR2A KLK12 OR7D2 SRD5A2 PRNP SLC1A3 RRP12 ACTMAP RTL4
KCNK1 RASSF4 ABHD2 ANXA9 FLVCR1 MMUT TMEM139 KCNC1 MGST2 TMEM213 UBE2K VIT SH2D1B CCSER1 CD160 KIR2DL3 ATN1 NPSR1 PAN3 LIPG SYDE1 ASAP3 KRTAP10-9 CCDC92 USP39
TLE1 COQ10A PYCR3 HECA FHIP2A ARID3B CRIP2 RNF2 ROGDI RPUSD1 SLC37A4 RDH12 ABCG5 THRSP LGI3 SYNDIG1 SUSD2 OSMR ARHGEF28 TOR2A TFCP2L1 RAB8B NTN5 SLC25A34 KIR2DS3
TRIB3 DSG2 UCP3 PIN4 SLC25A48 FKRP SLC22A5 POU4F1 ZNF282 ANOS1 PCSK9 NAMPT KIR2DS1 RPTN ZWILCH ZNF526 FBXO9 CXCR5 KCNA6 CEP350 PDE4DIP PRR29 RELT CCDC134 SSNA1
LPAR5 KIR2DS4 TCOF1 INPP4B MFAP4 MED15 TMEM132E-DT CCDC186 LOXL2 RNF44 CYP27C1 ARHGAP35 FREM1 KIR3DS1 RPTOR SPATA6L EIF5A KIR2DS2 KIR2DS5 ITSN2 ODR4 MAP6 SREBF2 MRM2 TMEM221
PRAMEF1 KCTD15 GNL1 ADAP2 IL17D LDLRAD2 EHD1 DEFB129 SLC9A8 AKNA NDOR1 STPG4 ZFHX2 APOC2 C9 GPR132 EDEM1 FAM163A LGSN PCYT2 TTLL12 AMFR ANP32A LOC400736 PRAMEF14
PCSK4 LINC02874 PLEKHA6 MYO9B GATA2 DAZ3 NPVF EIF5AL1 GCNT4 DPT EXT2 SAT1 ETFRF1 DAZ2 DAZ1 EIF2AK1 HLF WDR82 KCNN1 MICAL3 CMTM3 SMC6 ZNF619 DAZ4 FBXO22
ADGRG5 TUBGCP4 PELI1 B3GNT9 HPS4 ZNF776 NDUFB11 TBPL1 PKHD1 CFD RBPJL ZNF304 AP4S1 RUNDC1 ERC1 SLC40A1 RASSF5 CFAP90 ENO2 ASCL4 GRIK3 CLASP1 RNASEL CYP4B1 MAMDC2
MYEF2 GCM2 PLA2G2F SLC39A3 ACP3 AZI2 OSBPL11 SIRT5 CALB1 SLC35H1 ENPP1 LANCL1 ANKRD16 ARMCX3 SP100 GRIN1 MPO DCPH1 PROC DFFA FBXL3 SLC4A7 GNAO1 GFM2 ITPRID1
CALML3 SLC2A11 ADH7 COPA SPRN DUSP3 MROH9 RFX4 PTPRO LRIT2 C9orf163 PNMA3 HFE ZNF551 GCC1 LUZP1 CAT MIDN SLC2A14 KRT6A TWSG1 OSBP2 PTPN2 XYLT1 CHD6
HLA-DPB1 TENT4A HILPDA ERBB4 CETN2 MAN1A2 CASP4 ARFIP2 CHRAC1 VDR NUDT16 C10orf105 POMT1 MAP2 TMEM248 PGCKA1 SFTPA1 ZNF605 ADGRA1 ESR1 CAPN14 ZNF276 REEP1 WDR1 TATDN3
CDC25B PPFIA4 EXOC7 TCF19 EPS15 SPIN1 LRP4 CCDC149 FHDC1 ADAMTS18 GDAP1 KLHDC7B VSIR PARP11 KRT6C TMPRSS13 CCN3 TIGIT MYPOP BRIP1 TMEM164 HOXD1 THBS1 DPY19L3 RABIF
TXNL4A RPP25 KIAA0753 SLC71A2 EEF2 ISLR BAZ1B CTSH CASK SOX1 SLC60A2 RGS4 TSNARE1 REXO2 AMER3 RCHY1 BRPF3 SLC5A9 PML LCE2B CTDSP1 PPARD PAX4 VPS18 SIPA1L1
SLC25A25 INPPL1 SIK2 AP2A2 NDUFA9 SYNPO2 ETS2 CASP10 ZSWIM5 SNTB1 PARP14 CDC25A SRP68 HHAT ITPK1 HNF4A

Gene list: hsa-miR-3907
Link: http://www.targetscan.org/cgi-bin/targetscan/vert_70/targetscan.cgi?mirg=hsa-miR-3907
